HSFX1 (Homo sapiens): relations recorded in curated interaction databases

HSFX1 interacts with AGTRAP (IntAct/BioGRID) [PMID 32296183]; ATXN1 (IntAct/BioGRID/HPRD) [PMID 16713569, 32814053]; ATXN1L (BioGRID) [PMID 16713569]; CACFD1 (IntAct/BioGRID) [PMID 32296183]; CCDC57 (IntAct/BioGRID) [PMID 25036637]; IARS2 (IntAct/BioGRID) [PMID 25036637]; KRTAP12-2 (IntAct/BioGRID) [PMID 32296183]; MAL2 (IntAct/BioGRID) [PMID 32296183]; MICOS13 (IntAct/BioGRID) [PMID 32296183]; MTIF3 (IntAct/BioGRID) [PMID 32296183]; NCS1 (BioGRID) [PMID 33961781]; PSME3IP1 (IntAct/BioGRID) [PMID 25036637]; PXDN (BioGRID) [PMID 33961781]; RBFOX1 (IntAct/BioGRID/HPRD) [PMID 16713569]; SDR16C5 (IntAct/BioGRID) [PMID 32296183]; SYP (IntAct/BioGRID) [PMID 32296183]; VCAN (IntAct/BioGRID) [PMID 25036637].